# PMC5678157-41598 2017 15347 MOESM4 ESM.xls-hiPSCs Vs HFF up-Unnamed 0

Organism: Homo sapiens
Source: Enrichr library Rummagene signatures
Set type: gene sets mined from supplementary tables of open-access papers
Resource: https://rummagene.com/

Labelled up (76):
ALG6 ATP5ME ATP5MF ATP5MG ATP5MGL ATP5PD ATP6V0A2 BSG CANX COX15 COX4I1 COX5A COXFA4 CYC1 DAD1 DDOST DOLPP1 FAU GALNT17 GALNT2 GALNT7 GGCX HSPA9 HSPD1 MAN2A1
MDH2 MGAT1 MLEC MTX1 NDUFA11 NDUFA9 NDUFB10 NDUFB6 NDUFC2 NDUFC2-KCTD14 NOP56 PIGK PIGS PIGT PIGU RPL13 RPL15 RPL18A RPL19 RPL27A RPL4 RPN1 RPN2 RPS19 RPS20
RPS26 RPS26P11 SDHC SEC11A SEC61G SLC16A1 SLC25A13 SLC25A4 SLC25A5 SPCS1 SPCS3 SSR1 SSR3 STT3A TIMM50 TOMM22 TOMM40 TOMM7 TOMM70 UGGT1 UQCRC2 UQCRFS1 UQCRFS1P1 UQCRQ VDAC1
VDAC2

Study: PMC5678157
